Organism: Homo sapiens
Source: PANTHER Pathway, Enrichment Map gene sets

Genes (98):
FOS CREBBP DYNC1H1 CYFIP2 ACTA2 ACTG1 HTT TUBB8 APAF1 HAP1 TP53 TAF4 CASP8 RHOQ GRIN3A DLG4 KALRN RHOG ACTC1 ARPC5L TUBB2A TBP GRIK2 CAPN7 AP2A2
ARPC5 DYNC2H1 CAPNS1 EP300 CAPN12 GRIK4 GAPDH CDC42 CAPN10 GRIN2D MAP2K7 GRIK1 GRIK3 CYFIP1 ARPC1B CAPN9 CAPN3 DNAI2 CAPN6 DNAH8 DYNLL1 TUBB6 IFT57 DNAH5 DYNC1I2
GRIN2C MAP3K10 MAP2K4 TUBB2B TP73 GRIN1 RAC1 ARPC1A MAPK9 TUBB4B DNAL4 CLTB JUN AP2A1 ACTR2 TP63 DYNC1LI2 ACTB TUBB RHOJ DCTN1 HIP1R CAPN5 GRIK5 CYC1
CAPN11 TUBB4A CAPN1 DYNLL2 GAPDHS DYNC1I1 RAC2 CASP3 CAPNS2 ACTA1 HIP1 DNAH7 ACTBL2 TUBB1 ACTG2 BDNF DNAH3 SP1 GRIN2A GRIN2B TUBB3 DYNC1LI1 CAPN2

Pathway: Huntington disease
Identifier: P00029
